Gene list: alpha-1,6-mannosylglycoprotein 6-beta-N-acetylglucosaminyltransferase activity
Species: Homo sapiens
Database: Harmonizome dataset GO Molecular Function Annotations 2023
Description: Catalysis of the reaction: UDP-N-acetyl-D-glucosamine + N-acetyl-beta-D-glucosaminyl-1,2-alpha-D-mannosyl-1,3(6)-(N-acetyl-beta-D-glucosaminyl-1,2-alpha-D-mannosyl,1,6(3))-beta-D-mannosyl-1,4-N-acetyl-beta-D-glucosaminyl-R = UDP + N-acetyl-beta-D-glucosaminyl-1,2-(N-acetyl-beta-D-glucosaminyl-1,6)-1,2-alpha-D-mannosyl-1,3(6)-(N-acetyl-beta-D-glucosaminyl-1,2-alpha-D-mannosyl-1,6(3))-beta-D-mannosyl-1,4-N-acetyl-beta-D-glucosaminyl-R. Only branched mannose glycopeptides with non-reducing N-acetylglucosamine terminal residues act as acceptors. (Gene Ontology, GO_0030144)
Link: http://amigo.geneontology.org/amigo/term/GO:0030144
Set type: molecular function
Association: gene-molecular function associations from curated gene annotations
Measurement: association by literature curation

Genes (2):
MGAT5, MGAT5B
